Organism: Homo sapiens
Source: Comparative Toxicogenomics Database

Marker or mechanism genes (25):
- MIR183 (microRNA 183): PMID 27208084
- MIR182 (microRNA 182): PMID 27208084
- CHAT (choline O-acetyltransferase): PMID 23075401
- IFNA2 (interferon alpha 2): PMID 12578794
- FZD4 (frizzled class receptor 4): PMID 17103440
- COL9A1 (collagen type IX alpha 1 chain): PMID 16909383
- MIR96 (microRNA 96): PMID 27208084
- VSX1 (visual system homeobox 1): PMID 15051220
- TTPA (alpha tocopherol transfer protein): PMID 11752462
- GLAZ: PMID 28182653
- VIM (vimentin): PMID 23075401
- SIRT1 (sirtuin 1): PMID 23217256
- THY1 (Thy-1 cell surface antigen): PMID 23075401
- OCLN (occludin): PMID 19324842
- VEGFA (vascular endothelial growth factor A): PMID 19324842
- HMOX1 (heme oxygenase 1): PMID 23075401
- NOS2 (nitric oxide synthase 2): PMID 23075401
- SDCCAG8 (SHH signaling and ciliogenesis regulator SDCCAG8): PMID 20835237
- TNF (tumor necrosis factor): PMID 19324842
- MMP9 (matrix metallopeptidase 9): PMID 23075401
- ICAM1 (intercellular adhesion molecule 1): PMID 19324842
- ATXN1 (ataxin 1): PMID 28182653
- PTPRC (protein tyrosine phosphatase receptor type C): PMID 19324842
- PKD2 (polycystin 2, transient receptor potential cation channel): PMID 25013951
- MTNR1A (melatonin receptor 1A): PMID 21915336

Therapeutic target genes (2):
- PDGFB (platelet derived growth factor subunit B): PMID 11840346
- SERPINA3K: PMID 19324842

Disease: Retinal Diseases
Identifier: MESH:D012164
